Organism: Drosophila melanogaster
Source: Gene Ontology annotations
Aspect: biological process
Evidence codes: IBA biological aspect of ancestor; IDA direct assay; IEA electronic annotation; IGI genetic interaction; IMP mutant phenotype; ISS sequence or structural similarity

Genes annotated directly (28):
- Xpd (Xeroderma pigmentosum D): involved in, IDA PMID:10198066
- pic (piccolo): involved in, IMP PMID:16428319
- Nse1 (Non-SMC element 1): involved in, ISS
- Mnn1 (Menin 1): involved in, IMP PMID:15333582; IBA
- Cul4 (Cullin 4): involved in, IBA; IEA
- Parg (Poly(ADP-ribose) glycohydrolase): involved in, IDA PMID:37268618
- Chrac-14 (Chromatin accessibility complex 14kD protein): involved in, IMP PMID:24703848; IBA
- SMC6 (Structural maintenance of chromosomes 6): involved in, IMP PMID:23555814
- nonC (no-on-and-no-off transient C): involved in, ISS
- Parp1 (Poly-(ADP-ribose) polymerase 1): involved in, IDA PMID:37268618; IEA
- Rtel1 (Regulator of telomere elongation helicase 1): involved in, IMP PMID:34644293
- CG7044 (uncharacterized protein): involved in, IEA; IBA
- SMC5 (Structural maintenance of chromosomes 5): involved in, IMP PMID:23555814
- Ada2b (transcriptional Adaptor 2b): involved in, IMP PMID:15340070
- CG11475 (uncharacterized protein): involved in, ISS; IBA
- PCNA2 (Proliferating cell nuclear antigen 2): involved in, IDA PMID:17087725; IEA
- Hpf1 (Histone PARylation factor 1): involved in, IDA PMID:37268618; IEA
- Nt5c (5' nucleotidase C): involved in, ISS
- p53 (p53): involved in, IMP PMID:14532134
- lok (loki): involved in, IMP PMID:12679037; IMP PMID:27729408
- Rel (Relish): involved in, IMP PMID:21664581
- CG2921 (uncharacterized protein): involved in, ISS; IBA
- MAGE (MAGE): involved in, IMP PMID:23555814
- Blm (Bloom syndrome helicase): involved in, IGI with SGD:S000004802 PMID:10049920; IMP PMID:17507683
- mei-9 (meiotic 9): involved in, IMP PMID:21664581
- CG10336 (uncharacterized protein): involved in, IEA; IBA
- RecQ5 (RecQ5 helicase): involved in, IMP PMID:17157839; IDA PMID:19013260
- PCNA (Proliferating cell nuclear antigen): involved in, IDA PMID:17087725; IEA

Genes annotated directly: involved in, IBA (18):
- Sirt1 (Sirtuin 1)
- Uba1 (Ubiquitin activating enzyme 1)
- kin17 (kin17)
- CkIIalpha (casein kinase IIalpha)
- mu2 (mutator 2)
- CG4161 (uncharacterized protein)
- CG7376 (uncharacterized protein)
- Ptip (PAX transcription activation domain interacting protein)
- Targ2 (Terminal ADP-ribose protein glycohydrolase 2)
- Targ3 (Terminal ADP-ribose protein glycohydrolase 3)
- FANCI (Fanconi anemia complementation group I)
- bsd (back seat driver)
- CG33969 (uncharacterized protein)
- ctrip (circadian trip)
- CG11474 (uncharacterized protein)
- Targ1 (Terminal ADP-ribose protein glycohydrolase 1)
- flfl (falafel)
- ball (ballchen)

Genes annotated directly: involved in, IEA (14):
- CG11322 (uncharacterized protein)
- CG11986 (uncharacterized protein)
- CG14130 (uncharacterized protein)
- CG2694 (uncharacterized protein)
- CG42374 (uncharacterized protein)
- Gcna (Germ cell nuclear acidic peptidase)
- mh (maternal haploid)
- Msh6 (Msh6)
- nbs (nbs)
- Pms2 (Pms2)
- PolI (DNA polymerase iota)
- Rev1 (DNA polymerase Rev1)
- tefu (telomere fusion)
- Tip60 (Tat interactive protein 60kDa)

Further genes annotated to more specific terms (198):
14-3-3epsilon, Act87E, agt, Aptx, Arp8, Bap55, ben, Brca2, Brd8, Caf1-180, cav, Cdc45, Cdk1, Cdk7, cerv, CG10177, CG10445, CG10694, CG11597, CG13481, CG13690, CG14803, CG14983, CG17329, CG31807,
CG33552, CG3448, CG3473, CG42299, CG42300, CG42391, CG43058, CG43295, CG44085, CG5181, CG6171, CG7457, CG8142, CG8679, CG9062, CG9578, CHES-1-like, CkIalpha, Claspin, corolla, Ctf4, CtIP, CycG, CycH, Ddx1,
Debcl, dgrn, DMAP1, Dna2, DNAlig1, DNAlig3, DNAlig4, dom, Dp, dpa, Dsor1, Ercc1, Etl1, Exd2, Fancd2, Fancl, Fancm, Fen1, Gas41, Gcn2, Gen, gkt, Gnf1, gpp, grp,
hay, hdm, hid, HipHop, hpo, Hus1-like, Ing3, Ino80, Irbp, Irbp18, Ku80, l(2)dtl, lds, Marcal1, Mat1, Mcm2, Mcm3, Mcm5, Mcm6, Mcm7, mei-218, mei-41, mei-W68, mio, Mlh1,
mms4, mof, moi, mre11, MRG15, MrgBP, mrn, mus101, mus201, mus301, mus302, mus304, mus312, mus81, Nbr, Nipped-A, Nipped-B, Nse4, Nthl1, Ogg1, okr, phr, Pif1, PNKP, PolA1,
PolD1, PolD2, PolD3, POLDIP2, PolE1, PolE2, PolG1, PolH, PolQ, Polr2I, PolZ1, PolZ2, pont, Pp4-19C, Psf2, qjt, Rad1, Rad17, Rad23, rad50, Rad51D, Rad9, Rbf, RecQ4, rept,
RfC3, RfC38, RfC4, RPA1, RPA2, RPA3, RpLP0, rpr, RpS3, Rrp1, Sem1, Set8, Sirt7, Sld5, slx1, Smug, Snm1, spel1, Spf45, spn-A, spn-B, spn-D, Sptz, Ssl1, Tctp,
Tdg, tea, Tfb1, Tfb4, Tfb5, tim, timeout, Top3alpha, Top3beta, tos, trem, Ubc6, Uev1A, ver, vtd, WRNexo, wts, Xpac, Xpc, XRCC1, Xrcc2, Xrp1, YL-1

GO term: DNA damage response
Any process that results in a change in state or activity of a cell (in terms of movement, secretion, enzyme production, gene expression, etc.) as a result of a stimulus indicating damage to its DNA from environmental insults or errors during metabolism.
Identifier: GO:0006974
Synonyms: cellular DNA damage response; cellular response to DNA damage stimulus; response to genotoxic stress
Parent terms: is a cellular response to stress
Child terms with annotated genes: DNA repair (183); DNA damage tolerance (16); intrinsic apoptotic signaling pathway in response to DNA damage (10); signal transduction in response to DNA damage (33); telomere maintenance in response to DNA damage (5); DNA repair-dependent chromatin remodeling (17)
